Organism: Homo sapiens
Source: ChEA3, Enrichr query co-occurrence library
Content: the 300 genes that most often appear with the factor in gene lists submitted for enrichment analysis

Co-occurring genes (297):
NFIA, SOX5, DLEC1, NFIB, PTP4A3, RORA, CADM1, IGFBP5, PXDN, NTRK2, MEF2C, ANK1, PTPRD, MAF, ZBTB20, NCOA3, AURKB, TINAGL1, PLPPR3, TNS1, SOX9, DDR2, LRIG1, NR2F2, PBX1,
ZEB2, NAV2, MEIS1, NCKAP5, RBMS3, SEMA6A, MECOM, HOOK1, TIMP3, FGFR2, MEIS2, PRKCSH, ANK3, EFNA5, ADGRL3, PPARGC1A, CADPS2, EBF1, ZFHX3, ESRRG, SEMA6D, TGFB2, SORBS1, CELSR1, TNS3,
NELL2, TGFBR3, SERPINB8, FOXP2, ABCA1, FOXP1, TCF7L2, ZFHX4, ABLIM1, SFRP1, EGFR, PLPP3, SLC4A4, PIK3R1, FRMD4A, PCDH7, ITGB8, SEMA5A, PLXNA2, CELF2, TEAD1, DTNA, RUNX1T1, IGF1R, NRP1,
KCNMA1, TRPS1, LIMCH1, PDE4D, NR4A2, HHAT, PCDHB16, MAFB, ADGRL2, NCAM1, MPP2, PLXNC1, SORBS2, DMD, FGFR1, PROX1, THBS1, VCAN, NR2F1, NPAS3, SOX2, EGR1, BACH2, PTPRZ1, NFIX,
RUNX1, TNC, FZD9, GJA1, LEF1, FOS, CDH2, PRDM16, ID4, THRB, HOOK2, SATB1, CCND2, ROBO2, MYLK, CXCL10, SYNE1, EPHA4, AUTS2, LPAR1, MLF2, COBL, EDNRB, ERBB4, ETS1,
KLF4, CHD6, PDGFRA, LSAMP, PRKG1, SLIT2, BCL2, EYA4, LTBP1, METAP2, PIGU, PTN, TENM4, DST, AFF3, DACH1, EPAS1, JUN, SGK1, TPM1, LGALS12, SERPINE2, ALDH1A1, AQP1, UTRN,
LPP, ARID5B, NCALD, FRAS1, MTSS1, PTPRM, CREB5, CXCL12, MYO10, LIFR, ALCAM, ROBO1, PLCE1, ANK2, CDK6, CCND1, ZBTB16, KIAA1217, SULF2, HDAC9, ATXN1, GHR, SNCA, PDZRN3, BHLHE40,
STXBP6, SYNE2, ETV1, FN1, MME, ITPR2, SEMA3C, SLC8A1, NEDD4L, PALLD, DUSP6, GPC6, PDE4B, ANGPT1, PLCB1, BCL11A, IRS1, TNFRSF19, EPHA7, PSD3, VEGFA, JAG1, KLF12, MRTFA, ZFP36L1,
SEMA3A, CDH19, KIF26B, GLI3, PARD3B, SULF1, CACNA2D1, TLCD4, MITF, SLC22A23, NBEA, THSD4, AHNAK, PRNP, PDZD2, IGFBP3, COL4A1, TOX, MGLL, CDH6, FAT4, RELN, COL12A1, DDAH1, EFNB2,
SORL1, NRCAM, SOX4, FRY, FBN1, FAT3, PLAGL1, CDKN1A, RARB, CRIM1, FLRT2, SVIL, DCLK1, PDGFC, NRXN1, CD44, CA2, XYLT1, ADAM12, WNT5A, NPRL3, GAS7, PAX6, MEST, PCDHGA5,
CDH13, NTM, SETBP1, NLGN1, CNKSR3, PRKCA, TLE4, TSHZ2, TENM2, TXNIP, SEMA3D, FLT1, ITGA6, VAV3, SMAD3, LMO7, TGFBI, EPHB1, PCDH9, SLC1A3, KANK1, PARD3, IRS2, BCL6, NEBL,
TNIK, BNC2, SNTB1, COL11A1, SYT1, EGLN3, FRMD4B, COL3A1, EPHA3, MET, MAP1B, CTDSP2, KIT, GRB10, ATP2B4, SOX11, TRIM2, ATP8A1, PPP1R9A, ATP1B1, MTUS1, AKAP6

Transcription factor: SOX6 (SRY-box transcription factor 6)
